Organism: Salmonella enterica Typhimurium LT2
Source: iModulonDB, dataset core
Method: independent component analysis of an RNA expression compendium
Expression variance explained: 0.24%

Member genes:
- STM0770: putative ABC transport protein [Intracellular trafficking, secretion, and vesicular transport]
- STM0771: putative ABC-type cobalamin/Fe3+-siderophores transport system, ATPase component [Coenzyme transport and metabolism]
- modA (STM0781): molybdate transporter [Inorganic ion transport and metabolism]
- modB (STM0782): molybdate transporter [Inorganic ion transport and metabolism]
- modC (STM0783): molybdate transporter [Inorganic ion transport and metabolism]
- STM3142: putative ferrichrome-binding periplasmic protein [Inorganic ion transport and metabolism]
- yghW (STM3151): putative cytoplasmic protein [Function unknown]

iModulon: molybdate iModulon
Category: Uncharacterized
